Regulon: HB32 binding targets (part 3 of 3)
Species: Arabidopsis thaliana
Database: Plant Cistrome DAP-seq (O'Malley et al. 2016)
Family: ZFHD
Product: homeobox protein 32
GEO sample: GSM1925746
Assay: DAP-seq on native, methylated leaf genomic DNA
Peaks: 21104
Target rule: peak summit from 1,000 bp upstream to 200 bp downstream of the gene start

Genes with a peak near their start, continued:
AT5G51960, AT5G51970, AT5G52020, AT5G52030, AT5G52050, AT5G52070, AT5G52140, AT5G52150, AT5G52160, AT5G52270, AT5G52280, AT5G52355, AT5G52380, AT5G52410, AT5G52500, AT5G52550, AT5G52552, AT5G52580, AT5G52605, AT5G52610, AT5G52680, AT5G52690, AT5G52710, AT5G52720, AT5G52760,
AT5G52840, AT5G52850, AT5G52890, AT5G52901, AT5G53100, AT5G53110, AT5G53140, AT5G53144, AT5G53205, AT5G53220, AT5G53451, AT5G53500, AT5G53540, AT5G53570, AT5G53592, AT5G53780, AT5G53790, AT5G53880, AT5G53900, AT5G53905, AT5G53910, AT5G53920, AT5G53930, AT5G53960, AT5G54010,
AT5G54100, AT5G54130, AT5G54148, AT5G54200, AT5G54300, AT5G54360, AT5G54410, AT5G54420, AT5G54480, AT5G54520, AT5G54540, AT5G54560, AT5G54620, AT5G54630, AT5G54790, AT5G54865, AT5G54870, AT5G55040, AT5G55050, AT5G55060, AT5G55070, AT5G55110, AT5G55140, AT5G55180, AT5G55210,
AT5G55220, AT5G55290, AT5G55350, AT5G55360, AT5G55370, AT5G55440, AT5G55530, AT5G55560, AT5G55570, AT5G55580, AT5G55640, AT5G55690, AT5G55750, AT5G55770, AT5G55856, AT5G55860, AT5G55893, AT5G55960, AT5G56160, AT5G56240, AT5G56260, AT5G56350, AT5G56430, AT5G56460, AT5G56520,
AT5G56530, AT5G56560, AT5G56570, AT5G56590, AT5G56610, AT5G56670, AT5G56975, AT5G57010, AT5G57035, AT5G57040, AT5G57060, AT5G57070, AT5G57080, AT5G57123, AT5G57200, AT5G57210, AT5G57230, AT5G57340, AT5G57391, AT5G57400, AT5G57510, AT5G57535, AT5G57567, AT5G57610, AT5G57650,
AT5G57655, AT5G57785, AT5G57790, AT5G57820, AT5G57830, AT5G58020, AT5G58390, AT5G58400, AT5G58412, AT5G58420, AT5G58595, AT5G58620, AT5G58720, AT5G58820, AT5G58830, AT5G58900, AT5G58950, AT5G59020, AT5G59100, AT5G59140, AT5G59190, AT5G59330, AT5G59350, AT5G59360, AT5G59732,
AT5G59770, AT5G59790, AT5G59845, AT5G60080, AT5G60090, AT5G60160, AT5G60170, AT5G60260, AT5G60270, AT5G60320, AT5G60350, AT5G60380, AT5G60390, AT5G60400, AT5G60460, AT5G60548, AT5G60553, AT5G60580, AT5G60650, AT5G60680, AT5G60710, AT5G60760, AT5G60800, AT5G60940, AT5G60980,
AT5G61050, AT5G61140, AT5G61290, AT5G61370, AT5G61470, AT5G61510, AT5G61560, AT5G61570, AT5G61590, AT5G61620, AT5G61660, AT5G61670, AT5G61720, AT5G61890, AT5G61970, AT5G61990, AT5G62110, AT5G62200, AT5G62240, AT5G62300, AT5G62330, AT5G62340, AT5G62370, AT5G62420, AT5G62440,
AT5G62460, AT5G62510, AT5G62560, AT5G62610, AT5G62620, AT5G62627, AT5G62730, AT5G62750, AT5G62760, AT5G62770, AT5G62820, AT5G62890, AT5G63040, AT5G63060, AT5G63063, AT5G63065, AT5G63087, AT5G63120, AT5G63130, AT5G63135, AT5G63170, AT5G63180, AT5G63190, AT5G63220, AT5G63250,
AT5G63260, AT5G63270, AT5G63280, AT5G63350, AT5G63620, AT5G63680, AT5G63940, AT5G64030, AT5G64110, AT5G64120, AT5G64250, AT5G64270, AT5G64420, AT5G64572, AT5G64590, AT5G64690, AT5G64735, AT5G64816, AT5G64870, AT5G64880, AT5G64910, AT5G65030, AT5G65130, AT5G65180, AT5G65207,
AT5G65290, AT5G65305, AT5G65340, AT5G65360, AT5G65370, AT5G65380, AT5G65440, AT5G65470, AT5G65480, AT5G65575, AT5G65820, AT5G65880, AT5G65925, AT5G66050, AT5G66290, AT5G66390, AT5G66650, AT5G66660, AT5G66740, AT5G66800, AT5G66815, AT5G66816, AT5G66817, AT5G66820, AT5G66860,
AT5G66960, AT5G67000, AT5G67050, AT5G67130, AT5G67390, AT5G67410, AT5G67460, AT5G67488, AT5G67540, AT5G67610, AT5G67620, ATA20, ATA27, ATARCA, AtATG18a, ATATH8, ATB BETA, ATB' ALPHA, ATBRXL2, ATCAD4, ATCHX1, ATCRT1, ATCS, ATCSLA09, ATCSLC08,
ATE2F2, ATERDJ2A, ATFP8, ATG13, ATG18H, ATGA2OX1, ATGA2OX3, ATGP4, ATH13, ATH9, AtHB23, AtIPCS1, ATJ6, ATK1, ATK3, ATL2, ATL4, ATL6, ATL63, ATL8, ATL9, ATM, ATM1, ATMAP65-6, ATMDAR2,
ATML1, ATMPK8, ATMS1, ATN1, ATNTT2, ATOBGM, ATP5, ATPC1, ATPI4K ALPHA, ATPK7, ATPMEPCRB, ATPMEPCRC, ATPMEPCRD, ATR2, ATRPAC42, AtRZ-1c, AtS40-3, ATSAC1, ATSIK, ATSPS4F, ATSRL1, ATSTE24, ATSYP24, ATSYTF, ATTPPA,
ATXRCC1, AUD1, AUF2, AUG4, AUR2, AUX1, AVA-P4, AXR3, AZG1, B ALPHA, B160, BAM1, BAM2, BAM7, BAP1, BAP2, BAS1, BASL, BAT1, BBC1, BBM, BBX12, BBX13, BBX15, BBX21,
BBX28, BBX29, BBX30, BBX9, BCAT4, BCAT7, BCE2, BCP1, BEE3, BEH1, BEH2, BEH4, BEL10, BEN1, BES1, BETA-OHASE 1, BETA-OHASE 2, BETA-VPE, BETAG4, BFT, BGAL12, BGAL7, BGAL8, BGL2, BGLU1,
BGLU16, BGLU18, BGLU19, BGLU24, BGLU27, BGLU28, BGLU31, BGLU32, BGLU4, BGLU44, BGLU46, BGLU5, BHLH100, bHLH121, BHLH32, bHLH34, bHLH38, bHLH39, BIA1, BIN2, BIN4, BIP3, BIR1, BLH1, BLH11,
BLH2, BLH3, BLH4, BLH7, BME3, BMY2, BNQ2, BON3, BPC1, BPC3, BPG2, BPM2, BPS1, BR6OX1, BR6OX2, BRC1, BRCC36A, BRD4, BRG1, BRIZ1, BRK1, BRL2, BRL3, BRS1, BRU6,
BSK10, BSK2, BSK5, BSL1, BSL3, BSMT1, BST1, BSU1, BT4, BT5, BTI3, BTR1L, BUD2, BXL1, BXL2, bZIP19, bZIP23, BZIP27, bZIP42, bZIP44, bZIP48, bZIP6, BZIP60, bZIP7, BZIP9,
c-NAD-MDH2, C/VIF2, C4H, CAC1, CAD1, CAD6, CAD9, CAF1a, CAF1b, CAK4, CALS1, CAM4, CAMBP25, CAMS1, CAN, Cand1, Cand2, Cand7, CARB, CAS1, CAT2, CAT6, CAT7, CAX2, CAX5,
CBF4, CBL1, CBL8, CBL9, CBP20, CBP60G, CCB3, CCB4, CCD8, CcdA, CCH, CCOAMT, CCR1, CCR2, CCR3, CDA1, CDC20.2, CDC20.3, CDF1, CDG1, CDPK9, CDT1, CDT1A, CDT1B, CEL3,
CEL5, CEN2, CEP2, CEP3, CER10, CER3, CER4, CESA1, CESA2, CFM3B, CH1, CHAT, CHL, CHR40, CHX18, CIA2, cICDH, CID11, CIL, CIP1, CIP4.1, CIP8, CIPK1, CIPK12, CIPK13,
CIPK18, CIPK19, CIPK22, CIPK23, CIPK5, CIPK7, CIPK8, CIPK9, CJD1, CKA2, ckl12, CKL13, ckl5, CKL6, ckl8, CKX3, CLA1, CLASP, CLE11, CLE12, CLE13, CLE18, CLE19, CLE2, CLE20,
CLE21, CLE4, CLE41, CLE5, CLL2, CLO4, CLPB4, CLPP3, CLPP5, CLPS3, CLT3, CLV1, CM3, CML11, CML43, CMPG2, CMT3, CNBT1, CNGC1, CNGC18, CNGC19, CNGC4, CNX2, CNX7, COB,
COBL10, COBL11, COBL6, COBL8, COL4, COL5, COPT1, COPT2, COPT3, COPT4, COPT6, COR27, COV1, COX15, CP1, CP12-3, CP33, CPC, CPD, cpHsc70-1, CPI1, CPK13, CPK2, CPK21, CPK22,
CPK27, CPK4, CPN20, CPN60A, CPR1, CPR5, cPT8, cPT9, CRA1, CRCK2, CRF11, CRF3, CRK10, CRK25, CRK3, CRK4, CRK40, CRK42, CRL, CRLK2, CRR28, CRR4, CRT3, CRU2, CRU3,
CRY1, CSA1, CSD1, CSI1, CSLA03, CSLB02, CSLB06, CSLC12, CSLD4, CSLD5, CSLD6, CSLG1, CSLG3, CSN6B, CSP3, CSTF77, CSY5, CTEXP, CTR1, CVL1, CVP2, CW14, cwINV6, CXE17, CXIP4,
CYB-1, CYC3B, CYCA3;3, CYCB1;3, CYCB2;1, CYCD1;1, CYCD3;2, CYCD3;3, CYCD4;1, CYCD4;2, CYCD5;1, CYCD6;1, CYCD7;1, CYCJ18, CYCP3;2, CYCP4;1, CYCP4;2, CYCP4;3, CYCT1;3, CYN, CYP5, CYP51G1, CYP705A1, CYP705A12, CYP705A28,
CYP705A3, CYP705A5, CYP706A1, CYP706A2, CYP706A5, CYP706A6, CYP706A7, CYP707A2, CYP707A3, CYP708A2, CYP708A3, CYP709B1, CYP710A1, CYP710A4, CYP712A2, CYP714A1, CYP716A1, CYP718, CYP71A15, CYP71A18, CYP71A19, CYP71A20, CYP71A22, CYP71A24, CYP71A25,
CYP71B11, CYP71B12, CYP71B14, CYP71B16, CYP71B19, CYP71B2, CYP71B20, CYP71B21, CYP71B25, CYP71B26, CYP71B28, CYP71B30P, CYP724A1, CYP72A9, CYP72C1, CYP735A2, CYP76C1, CYP76C7, CYP76G1, CYP77A5P, CYP77A9, CYP78A6, CYP78A8, CYP79C1, CYP79C2,
CYP79F1, CYP79F2, CYP81D3, CYP81F2, CYP81K2, CYP82C2, CYP82C3, CYP82C4, CYP82F1, CYP82G1, CYP84A4, CYP86A7, CYP86A8, CYP86B1, CYP86C1, CYP89A5, CYP89A7, CYP90D1, CYP94B2, CYP94B3, CYP94C1, CYP96A15, CYP96A3, CYP96A4, CYP96A5,
CYP98A3, CYP98A8, CYSB, CYSD2, CYT1, D27, DA1, DABB1, DAD2, DAG1, DAR2, DAR3, DAR4, DAR5, DAU1, DAW1, DAYSLEEPER, DAZ2, DCL1, DD46, ddf2, DDL, DEG13, DEG7, DEG8,
DEK1, DELTA-OAT, DES-1-LIKE, DES1, DFL1, DFR, DGR2, DHAR1, DHNAT2, DHS, DHS1, DIM1A, DIM1B, DIN10, DIN11, DIN2, DIN9, DIR6, DIS2, DIT2.1, DiT2.2, DJ1A, DL1, DL3, DLAH,
DME, DML1, DML2, DMP1, DMR6, DMS3, DND1, dNK, DOF2.4, DOG1, DOT1, DOT5, DPBF2, DPE1, DPMS3, DRB2, DRD1, DREB1A, DREB26, DREB2B, DRIP1, DRP5A, DRT100, DRT112, DSEL,
DTX35, DUF9, DUO1, DWF1, DXPS1, DXR, E1 ALPHA, E12A11, EB1B, EBF2, ECA2, ECH2, ECHIA, ECHID, EDA1, EDA32, EDA34, EDA39, EDA5, EDD1, EDM2, EDS16, EDS5, EEL, EER5,
EGL3, EIF2, EIF3A, EIF4G, EIL1, EIL2, EIL3, EIN2, EIN3, EIR1, ELF4-L2, ELF5A-1, ELI3-1, ELIP2, ELM1, ELP, ELP6, emb1129, EMB140, emb1441, EMB1444, emb1507, emb1513, EMB1691, EMB1895,
emb1997, emb2170, emb2171, EMB2296, emb2410, EMB25, emb2734, emb2735, emb2746, EMB2758, EMB2765, EMB2768, EMB2773, EMB3012, EMB3114, EMB3129, EMB3131, EMB975, EME1B, ENDO5, ENODL16, ENODL17, ENODL2, ENODL20, ENODL22,
ENODL4, ENODL6, ENT1, ENT6, EP3, EPR1, ERCC1, ERD14, ERD2, ERD3, ERD4, ERD9, ERF1, ERF10, ERF11, ERF15, ERF3, ERF38, ERF53, ERF7, ERF71, ERF73, ERF8, ERO1, ERS2,
Erv1, ESB1, ESC, ESE2, ESR1, ET2, ETR1, ETR2, ETT, EXGT-A3, EXL4, EXL5, EXL6, EXLA1, EXLA3, EXLB1, EXO, EXO70A1, EXO70C2, EXO70D1, EXO70D2, EXO70E1, EXO70E2, EXO70H1, EXO70H8,
EXP26, EXPA12, EXPA16, EXPA17, EXPA20, EXPA23, EXPA5, EXPA6, EXPA7, EXPA9, EXPB2, EXT13, EXT3, EXT4, F3H, F8H, FAAH, FAB1B, FAC19, FAD2, FAD6, FADA, FAF1, FAF2, FAH1,
FAMT, FAO3, FAR1, FAR4, FAR6, FAS1, FaTA, FBA2, FBA8, FBH3, FBH4, FBL17, FBS1, FD, FD3, FdC1, FDH, FEI2, FER, FH8, FHY3, FIB4, FIE, FIM5, FIP37,
FLA12, FLA13, FLA18, FLA2, FLA5, FLA7, FLA9, FLC, FLD, FLR1, FLS3, FLS5, FMN/FHY, FMO GS-OX1, FMO GS-OX4, FOLB3, FOLK, FP3, FP6, FPF1, FQR1, FRA1, FRB1, FRD3, FRK1,
FRO1, FRO2, FRO5, FRS10, FRU, FRUCT5, FSD2, FTA, FTM1, FTRA1, FU, FUC95A, FUS3, FUS9, FUT11, FUT3, FUT5, FUT6, FUT9, G-TMT, G6PD1, G6PD5, GA20OX1, GA20OX3, GA20OX4,
GA2OX4, GA2OX7, GA2OX8, GA3, GA3OX1, GA3OX2, GAD4, GAE3, GAE5, GAE6, GALK, GALS2, GALS3, GAMMA CA1, GAMMA-H2AX, GAMMA-TIP, GAPC1, GAPC2, GASA2, GATA1, GATA12, GATA14, GATA15, GATA19, GATA2,
GATA3, GATA9, GATL10, GATL2, GATL5, GATL6, GATL7, GAUT1, GAUT13, GAUT15, GAUT6, GB2, GBF1, GBF3, GBSS1, GC1, GC5, GCH, GCL1, GCR1, GDH2, GDH3, GDI, GDI1, GDI2,
GDPD2, GDU2, GDU6, GER3, GGP1, GGPS1, GH3.3, GH9A3, GH9B13, GH9B18, GH9B5, GH9C2, GI, GID1A, GID1B, GID1C, GILP, GIP1, GK-1, GL2, GLC, GlcNAc1pUT1, GLIP3, GLIP5, GLK2,
GLL22, GLN1.3, GLN1;4, GLP4, GLP6, GLP9, GLR1.1, GLR1.3, GLR2, GLR2.5, GLR2.8, GLR2.9, GLTP2, GLU1, GLUR2, GLX2-4, GME, GolS5, GolS6, GolS7, GONST1, GONST4, GOS12, GPAT1, GPAT2,
GPAT3, GPAT4, GPAT5, GPAT7, GPDHp, GPK1, GPT, GPX1, GPX6, GPX7, GRF1, GRF2, GRF3, GRF6, GRF8, GRH1, GRI, GRIK1, GRIK2, GRL, GRP-3, GRP17, GRP2, GRP20, GRP2B,
GRP5, GRXS13, GRXS17, GS2, GSA2, GSL03, GSL05, GSL1, GSL8, GSR 1, GSTF5, GSTF6, GSTF9, GSTL1, GSTU1, GSTU15, GSTU20, GSTU23, GSTU25, GSTU26, GSTU4, GSTU6, GSTU8, GSTU9, GT2,
GT72B1, GTB1, GTE6, GTG1, GTL1, GTR1, GTR2, GulLO2, GulLO5, GUT2, GXMT1, GYRB3, HA4, HA7, HAC12, HAC2, HAG1, HAK5, HAM1, HAM2, HAM3, Haspin, HAT1, HAT3, HB-1,
HB-12, HB-2, HB-3, HB-7, HB16, HB17, HB18, HB21, HB22, HB25, HB31, HB32, HB33, HB6, HCD1, HCF152, HCF153, HCF164, HCHIB, HCS1, HD2B, HD2C, HDA08, HDA6, HDA7,
HDG11, HDG2, HDG3, HDG8, HEC1, HEI10, HEMA1, HEMA2, HEMD, HEMG2, HEN1, HFR1, HGL1, HHP3, HHP4, HIPL2, HIPP22, HIPP25, HIR2, HK5, HL, HMA3, HMA4, HMT-1, HO2,
HOL1, Hop3, HOS3-1, HPR3, HPT1, HR4, HRD, HRGP1, HRS1, HS1, HSBP, HSC70-1, HSF A4A, HSF4, HSFA1D, HSFA1E, HSFA8, HSL1, HSP1, HSP17.4, HSP17.6II, HSP91, HSPRO2, HT1, HTA13,
HTA7, HTB9, HTH, HVA22B, HVT1, HWI1, HWS, HXK1, HXK2, HXK3, HYD1, HYL1, HYR1, IAA11, IAA14, IAA15, IAA16, IAA19, IAA2, IAA20, IAA28, IAA29, IAA30, IAA5, IAA9,
IAMT1, ICE1, ICK3, ICK6, ICL, ICR1, IDA, IDD2, IDD4, IDH-V, IDH-VI, IDH2, IDL1, IDL2, IGMT5, ILL5, ILR1, ILR3, IMB1, IMD1, IMS2, ING2, INO, INT1, INT2,
INVH, IOS1, IP5PI, IPK1, IPMI1, IPP1, IPS1, IPT3, IPT4, IPT7, IPT8, IQD12, IQD13, IQD16, iqd17, IQD19, iqd2, iqd21, IQD23, IQD24, IQD25, IQD26, IQD28, IQD29, iqd32,
IQD5, iqd9, IRE, IRE1-1, IRT1, IRX14, IRX15, IVD, JAL31, JAL33, JAL34, JAR1, JAZ1, JAZ3, JAZ6, JAZ8, JP630, KAC2, KAI2, KAN3, KAPP, KAS III, KASI, KCO1, KCO2,
KCO3, KCO6, KCR2, KCS11, KCS12, KCS16, KCS17, KCS19, KCS2, KCS4, KCS6, KCS9, KDTA, KEA1, KEA4, KEA5, KINESIN-12B, KING1, KIPK, KIS, KNAT1, KNAT4, KNAT7, KNATM, KP1,
KRP2, KRP6, KT1, KT2, KT2/3, KTI1, KU70, KU80, KUOX1, KUP10, KUP6, La1, LAC1, LAC10, LAC14, LAC17, LAC3, LAC5, LAC7, LACS3, LACS6, LAG13, LAP1, LARP1a, LARP1c,
LAS, LAX1, LAX2, LAZ5, LBA1, LBD10, LBD14, LBD19, LBD2, LBD24, LBD32, LBD5, LBD9, LBO1, LCB2, LCBK1, LCD, LCR, LCR10, LCR15, LCR16, LCR19, LCR2, LCR20, LCR21,
LCR23, LCR24, LCR30, LCR31, LCR32, LCR35, LCR37, LCR38, LCR40, LCR43, LCR45, LCR47, LCR51, LCR53, LCR57, LCR58, LCR6, LCR60, LCR62, LCR68, LCR69, LCR7, LCR72, LCR73, LCR75,
LCR76, LCR8, LCR81, LCR82, LCR83, LCR85, LCR86, LD, LDL1, LDL2, LEA, LEA18, LEA7, LEC1, LEC2, LEP, LGT5, LGT8, LGT9, Lhca5, LHCB3, LINC2, LINC3, LIP1, LNG1,
LNG2, LOG7, LOG8, LOG9, LOL1, LON2, LON3, LOS2, LOV1, LOX1, LOX2, LOX3, LOX4, LOX5, LP1, LPLAT2, LPPepsilon1, LPPepsilon2, LPR1, LpxD1, LRL1, LRL2, LRL3, LRR XI-23, LRX2,
LSD1, LSH1, LSH3, LSH7, LSH8, LSH9, LSM1A, LSM1B, LSM8, LSMT-L, LSU2, LSU3, LSU4, LTI78, LTL1, LTP, LTP12, LTP4, LTPG1, LUL2, LUP1, LUP2, LUP5, LURE1.1, LYM2,
LysoPL2, M17, MAC3B, MAD2, MAG1, MAG2, MAKR2, MAKR6, MAM1, MAMI, MAN1, MAN5, MAP1C, MAP65-2, MAP65-5, MAP65-9, MAPKKK14, MAPKKK16, MAPKKK19, MAPKKK20, MAPKKK5, MAPKKK6, MAPKKK7, MAX2, MBD02,
MBD1, MBD3, MBD4, MBD6, MBD7, MBD9, MBF1A, MBP1, MC3, MC6, MC9, MCA1, MCA2, MCC1, MCCA, MCM2, MCM5, MCT1, MCT2, MDAR4, MDH, MDHAR, MDP40, MEA, MEB2,
MED19A, MED32, MED6, MEE12, MEE16, MEE23, MEE44, MEE51, MEE55, MEE56, MEE59, MEE66, MEF7, MEK1, MES1, MES10, MES16, MES17, MES3, MES7, MES8, MET18, MFP2, MGD2, MGDC,
MGP2, MGT2, MGT9, MIF1, MIF2, MIF3, MIM, MIOX4, MIPS3, MIR156a, MIR156g, MIR160c, MIR164b, MIR166g, MIR167c, MIR168a, MIR169d, MIR169f, MIR169g, MIR169j, MIR169k, MIR169l, MIR171a, MIR171b, MIR171c,
MIR172c, MIR2111a, MIR319b, MIR391, MIR393a, MIR395c, MIR396a, MIR397b, MIR399b, MIR417, MIR418, MIR773a, MIR822, MIR826a, MIR829, MIR830, MIR842, MIR845b, MIR846, MIR857, MIR858a, MIR866, MIR868, MIR869, MIRO3,
MIS12, MIZ1, MKK10, MKK4, MKK6, MKK7, MKP1, ML4, ML5, MLO1, MLO2, MLP34, MMD1, MNP, MOD1, MOR1, MPI7, MPK14, MPK15, MPK16, MPK18, MPK3, MPK5, MRE11, MRL7,
MS1, MS2, MSH5, MSH6, MSI3, MSL10, MSL4, MSL5, MSL6, MSR1, MSRA5, MSRB1, MSRB3, MSRB6, MSRB9, MSS3, MT1A, MTACP-1, MTHFR2, mtLPD1, MTM1, MTM2, MTO2, MTPB1, MUB6,
MUM4, MUTE, MYB1, MYB10, MYB101, MYB102, MYB105, MYB112, MYB113, MYB115, MYB116, MYB117, MYB118, MYB119, MYB121, MYB122, MYB15, MYB19, MYB2, MYB21, MYB28, MYB29, MYB3, MYB30, MYB33,
MYB36, MYB39, MYB41, MYB42, MYB43, MYB45, MYB46, MYB47, MYB5, MYB55, MYB57, MYB63, MYB65, MYB67, MYB68, MYB69, MYB70, MYB72, MYB73, MYB76, MYB78, MYB81, MYB82, MYB83, MYB84,
MYB85, MYB87, MYB88, MYB9, MYB93, MYB94, MYB96, MYB98, MYB99, MYC2, MYC3, MYC4, NAC004, NAC007, NAC011, NAC012, NAC016, NAC020, NAC028, NAC038, NAC041, NAC042, NAC049, NAC058, NAC065,
NAC071, NAC074, NAC076, NAC080, NAC082, NAC084, NAC088, NAC090, NAC096, NAC1, NAC100, NAC103, NAC2, NAC3, NAC6, NAD-ME2, NADK1, NADK2, NADK3, NADP-ME2, NAGS1, NAGS2, NAI1, NAI2, NAKR3,
NAMT1, NANA, NAP, NAP12, NAP57, NAPRT2, NARA5, NAS1, NAS2, NAS3, NAS4, NAT7, NBP35, NCBP, NCED2, NCED5, NCED6, NCS1, NDA2, NDB2, NdhS, NDP1, NDPK1, NDPK3, NDT1,
NEDD1, NEET, NEF1, NEK2, NEK3, NEK6, NET1A, NET1B, NET1C, NET1D, NET3A, NF-YA1, NF-YA7, NF-YA9, NF-YB1, NF-YB4, NF-YB5, NF-YB8, NF-YC5, NF-YC6, NF-YC8, NFU1, NFU4, NG1, NGA1,
NGA2, NGA3, NHL2, NHL8, NHO1, NHX3, NHX4, NHX5, NiaP, NIC1, NIG, NIK2, NIP1, NIP1;2, NIP2, NIP6;1, NIR1, NIT1, NIT3, NLM1, NLP7, NP1, nPAP, NPC1, NPC4,
NPGR1, NPH4, NPL41, NPR1, NPR3, NPSN11, NQR, NRAMP3, NRP2, NRPA2, NRPB1, NRPB4, NRPB6A, NRPB8B, NRPB9B, NRPD1A, NRPE3B, NRPE5, NRPE7, NRS/ER, NRT1.6, NRT1.8, NRT1:2, NRT2.3, NRT2.6,
NS1, NSH5, NSL1, NSP2, NSP3, NSP4, NST1, NTL8, NTMC2T4, NTMC2T6.1, NTMC2T6.2, NTT1, NUC, NUDT11, NUDT17, NUDT5, NUDT8, NUDX13, NUDX27, NUP1, OASA1, OBP1, OBP3, OBP4, OCT1,
OCT2, OCT3, OCT4, OCT5, OCT6, OEP37, OEP80, OFP11, OFP12, OFP13, OLEO2, OMT1, OPS, OPT2, OPT4, OPT6, ORC3, ORP1A, ORP1B, ORP1C, ORP2B, ORP4A, ORP4C, ORTHL, OSB3,
OTP81, OTP82, OTS2, OVA6, OXP1, OXS3, OZF2, p24delta5, PAB1, PAB2, PAB5, PAB6, PAC1, PAE2, PAH2, PAL2, PAL3, PAL4, PAN, PAO2, PAO5, PAP11, PAP12, PAP18, PAP19,
PAP2, PAP20, PAP21, PAP23, PAP24, PAP25, PAP28, PAP29, PAP3, PAP6, PAPP2C, PAPS3, PAR1, PAR2, PARVUS, PAT1, PBB1, PBB2, PBE1, PBP1, pBRP2, PCAP1, PCK1, PCK2, PCME,
PCR11, PDC3, PDCB1, PDE135, PDE318, PDE331, PDE337, PDF1A, PDF2, PDF2.1, PDH-E1 ALPHA, PDH-E1 BETA, PDIL1-6, PDIL5-3, PDLP1, PDLP3, PDLP7, PDLP8, PDX2, PEL1, PELPK2, PEN1, PEN2, PEN3, PEP,
PEP7, PEPC1, PEPKR1, PEPR2, PER4, PER64, PERK1, PERK8, PERK9, PES2, PETC, PEX11B, PEX7, PFA-DSP1, PFA-DSP2, PFA-DSP4, PFD5, PFK2, PFK6, PFK7, PFN2, PFS2, PG2, PGAZAT, PGI1,
PGL2, PGL34, PGL4, PGL5, PGLCT, PGM2, PGM3, PGPS2, PGR7, PGSIP1, PGSIP4, PGSIP5, PGSIP8, PHB1, PHB2, PHB5, PHF1, PHL1, PHO1;H1, PHO2, PHOS34, PHOT1, Phox1, Phox3, PHR1,
PHS1, PHT1;1, PHT1;2, PHT1;4, PHT4;1, PHT4;3, PHT4;6, PHV, PHYB, PI-4KBETA1, PI4K GAMMA 7, PIF3, PIF4, PIF7, PIL1, PIL5, PIL6, PIN1, PIN3, PIN8, PIP1;5, PIP2;4, PIP2;8, PIP2B, PIP3,
PIP5K1, PIP5K2, PIP5K9, PIRL3, PIRL4, PIRL5, PIRL6, PIRL8, PIRL9, PK1B, PK3, PKDM7D, PKP-ALPHA, PKS1, PKT3, PLA-I{gamma}1, PLA2-BETA, PLAT1, PLAT2, PLDEPSILON, PLDGAMMA1, PLE, PLL1, PLL2, PLL4,
PLP1, PLP6, PLPB, PLR1, PLS, Plsp2A, PMAT1, PMD1, PMD2, PME2, PME3, PME44, PME61, PMEAMT, PMEPCRF, PMSR2, PNC2, PnsB4, PnsL4, POB1, POLGAMMA2, POP2, POR, PORB, PP2-A11,
PP2-A12, PP2-A13, PP2-A14, PP2-A2, PP2-A3, PP2-A8, PP2-B1, PP2-B12, PP2-B13, PP2-B14, PP2-B2, PP2-B6, PP2A, PP2A-1, PP2A-2, PP2A-4, PP2AA2, PP2C74, PP2CA, PP2CG1, PP5.2, PPa2, PPa4, PPC2, PPCK1,
PPCK2, PPI1, PPI2, PPOX, PPR2, PPR40, PPT1, PR-1-LIKE, PR4, PRA1.A3, PRA1.B2, PRA1.F4, PRA1.H, PRA7, PRB1, PRE1, PRF1, PRF4, PrfB3, PRK5, PRMT4A, PRN, PROPEP3, PROPEP4, PRP4,
PRP40A, PRPL11, PRR1, PRS, PRXCB, PS2, PSAE-1, PSAG, PSAH-1, PSB27, PSB28, PSBY, PSD, PSD2, PSD3, PSF1, PSI-P, PSK1, PSK3, PSK4, PSKR1, PSKR2, PSRP6, PSS1, PSY,
PTAC16, PTAC18, PTAC3, PTAC5, PTAC9, PTB3, PTF1, PTI1-4, PTM, PTR2, PTR3, PTR6, PUB12, PUB13, PUB17, PUB18, PUB19, PUB25, PUB29, PUB39, PUB4, PUB43, PUB45, PUB9, PUM15,
PUM25, PUM4, PUM5, PUM8, PUP11, PUP14, PUP18, PUP19, PUP3, PUP4, PUX3, PUX4, PUX5, PXMT1, PXN, PYD1, PYD4, PYK10, PYL1, QQT1, QRT1, QRT3, QSOX2, QUL1, QUL2,
QWRF2, QWRF4, RAB8C, RABA1e, RABA2b, RABA2c, RABA2D, RABA4C, RABA5d, RABA5E, RABA6a, RABG1, RABG3E, RAC10, RAC2, RAD23B, RALFL12, RALFL14, RALFL22, RALFL34, RALFL7, RALFL8, RAN1, RAN4, RAP2.10,
RAP2.2, RAP2.4, RAP2.9, RBK1, RBL1, RBL3, RBOHA, RBOHB, RBOHD, RBP-DR1, RBP1, RBP31, RCD1, RCE1, RCF3, RCI2A, RCI2B, RCI3, RD21A, RD21B, RD22, RD26, RD28, RDH2, RDM4,
RECQSIM, RER1B, REV, RFL1, RFO1, RGE1, RGF1, RGF7, RGL1, RGL2, RGL3, RGP2, RGTA2, RGXT1, RGXT3, RH39, RHA1, RHA1A, RHA2A, RHA3A, RHA3B, RHB1A, RHD2, RHD3, RHF2A,
RHS18, RIC1, RIC10, RIC3, RIC4, RIN13, RIN4, RIP1, RIP3, RIP4, RIPK, RK3, RKD2, RKD3, RKD4, RKD5, RKP, RL5, RL6, RLK, RLK1, RLK4, RLP20, RLP28, RLP39,
RLP42, RLP51, RLP53, RLP56, RLP57, RMA1, RNEE/G, RNS1, RNS2, ROD1, ROF1, ROH1, ROPGAP3, ROPGEF1, ROPGEF10, ROPGEF13, ROPGEF3, ROPGEF4, ROPGEF6, ROPGEF7, ROS4, ROT3, ROXY1, ROXY2, RP1,
RPA32B, RPA70C, RPA70D, RPI2, RPL, RPN1B, RPS5B, RPT6A, RR10, RR12, RR13, RR17, RR20, RR22, RR23, RR3, RR5, RRP41L, RS31a, RSH1, RSH2, RSL2, RSL4, RSR4, RSZ22a,
RTFL12, RTFL14, RTFL16, RTFL19, RTFL20, RTFL21, RTFL3, RTFL5, RTFL6, RTM1, RTV1, RUB1, RUB3, RUS6, RVE1, RVE2, RWA1, RWA2, SAG101, SAG13, SAG18, SAG20, SAG21, SAH7, SAHH2,
SAP130b, SAPX, SAR1, SAR2, SAT32, SAUR36, SBP1, SBP3, SBT3.12, SBT3.3, SBT3.5, SBT4.13, SBT5.4, SCAMP3, SCAMP4, SCAMP5, SCD1, SCL14, SCL5, SCL8, SCN1, SCP2, scpl18, scpl20, scpl21,
scpl22, SCPL27, scpl28, scpl33, SCPL34, scpl38, SCPL43, SCPL45, scpl48, scpl50, SCPL9, SCRL12, SCRL16, SCRL18, SCRL19, SCRL2, SCRL24, SCRL26, SCRL3, SCRL4, SCRL7, SCRM2, SDE3, SDE5, SDG21,
SDG4, SDG40, SDH4, SDP6, SDR2, SDR4, SEC1B, SEC3B, SEC6, SEC61 BETA, SECE1, SEH, SEH1H, SEP1, SEP3, SERAT2;1, SERK5, SESA1, SESA3, SESA4, SFP1, SFP2, SGP1, SGP2, SGR5,
SGS3, SHA, SHA1, SHB1, SHH1, SHL1, SHM1, SHM4, SHM6, SHM7, SHN3, SHP1, SHR, SHT, SIAR1, SIGA, SIGC, SIGE, SIGF, SIP1, SIP2, SIR, SIS, SK10, SK13,
SK2, SK41, SK8, SKdZeta, SKIP16, SKIP2, SKOR, SKP2A, SKP2B, sks11, sks12, sks14, sks16, sks17, SKS2, sks3, sks4, sks5, sks7, SKU5, SLAH4, SLK1, SLOMO, SLP3, SLY2,
SMG7, SMT2, SMT3, SNC1, SNF4, SNF7.1, SNF7.2, SNL3, SNL5, SNL6, SNRK2-8, SNRK2.10, SNRK2.5, SNRNP-G, SNX1, SNZ, SOB3, SOL1, SOS3, SOT17, SOT7, SPA2, SPDS2, SPDS3, SPH1,
SPL, SPL1, SPL11, SPL12, SPL3, SPL7, SPL9, SPO11-2, SPP, SPP1, SPPL2, SPPL3, SPS2, SPS2F, SPT, SPT16, SPT42, SPX4, SQE2, SQE3, SRC2, SRF5, SRF6, SRF7, SRO1,
SRO3, SRO5, SRP3, SRS3, SRS4, SRS5, SRT1, SS1, SS2, SS3, SSP, SSP5, STI, STN7, STP1, STP11, STP2, STP4, STS, SUB, SUC2, SUC5, SUFE2, SULTR1;3, SULTR2;1,
SULTR3;4, SULTR4;1, SUMM2, SUMO3, SUS1, SUT2, SUT4, SUV2, SUVH1, SUVH2, SUVH5, SUVH6, SUVH7, SUVR2, SUVR4, SUVR5, SVB, SVL1, SVL3, SVR1, SVR7, SWEET11, SWEET14, SWEET2, SWEET3,
SWEET4, SWEET7, SWEET8, SWI1, SYCO ARATH, SYNC1, SYP111, SYP31, SYP71, SYP72, SYTC, TAA1, TAAC, TADA, TAF11, TAF2, TAF5, TAP38, TAR1, TAS1B, TAT3, TBL14, TBL15, TBL16, TBL18,
TBL19, TBL2, TBL20, TBL3, TBL38, TBL39, TBL45, TBL5, TBL7, TBL9, TBP1, TBP2, TCH2, TCL1, TCL2, TCP10, TCP11, TCP12, TCP15, TCP4, TCP8, TCX2, TDP1, TDT, TEL1,
TET11, TET6, TET8, TET9, TFIIIA, TGA1, TGA10, TGA3, TGG1, TH1, THA2, THAS1, THE1, THH1, THI2.2, THIC, TIC40, TIFY8, TIM17-1, TIM23-3, TINY2, TIP5;1, TK1a, TKPR2, TLL1,
TLP10, TLP18.3, TLP2, TLP9, TMAC2, TMK1, TMN6, TMO6, TMT2, TNO1, tny, TO1, TOC159, TOC64-III, TOC64-V, TOC75-IV, TOE2, TOM1, TOM20-4, TOM2A, TOPII, TOPP1, TOPP2, TOPP5, TOR,
TOR1, TPD1, TPK4, TPL, TPPB, TPPC, TPPF, TPPG, TPPH, TPPJ, TPR1, TPR2, TPR7, TPS02, TPS04, TPS10, TPS11, TPS12, TPS13, TPS2, TPS4, TPS5, TPS7, TPS8, TPS9,
TPX1, TPX2, TRB1, TRFL1, TRFL10, TRI, TRM10, TRM11, TRM14, TRM17, TRM18, TRM21, TRM24, TRM25, TRM30, TRM34, TRM7, TRM8, TRN1, TRN2, TRX-M4, TRXF1, TS1, TSA1, TSB2,
TSF, TSO2, TT1, TT10, TT16, TT5, TTA1, TTG1, TTL, TTL1, TTL3, TTL4, TTN10, TUA3, TUB8, TXR1, ty2, UAH, UBC20, UBC22, UBC30, UBC37, UBC4, UBC6, UBC8,
UBC9, UBP16, UBP1B, UBP3, UBP6, UBP8, UBP9, UBQ10, UBQ13, UBQ8, UCH3, UCN, UCNL, UCP5, UEV1D-4, UGD1, UGD2, UGE3, UGE5, UGP1, UGT71B1, UGT71B5, UGT71C1, UGT71C2, UGT71C5,
UGT72E1, UGT72E2, UGT72E3, UGT74B1, UGT75B2, UGT76B1, UGT76D1, UGT78D2, UGT84A1, UGT84A4, UGT84B1, UGT84B2, UGT85A3, UGT88A1, UK/UPRT1, UKL3, UMAMIT14, UMAMIT17, UMAMIT19, UMAMIT22, UMAMIT23, UMAMIT24, UMAMIT25, UMAMIT26, UMAMIT3,
UMAMIT33, UMAMIT34, UMAMIT35, UMAMIT36, UMAMIT4, UMAMIT42, UMAMIT45, UMAMIT46, UNE1, UNE12, UNE9, UPI, UPL4, URH1, USP, USPL1, UTR3, UTR6, UXS4, UXS5, VAB3, VAMP714, VAR1, VATG3, VCL1,
VDAC5, VEL1, VGDH1, VGDH2, VHA-A1, VHA-A2, VIIIA, VIK, VIM1, VIM2, VIM3, VIM4, VIM5, VIP5, VIT1, VND1, VOZ1, VPS11, VPS2.2, VPS2.3, VPS22, VPS24.1, VPS28-2, VPS46.1, VRN5,
VSR3, VSR4, VSR5, VTC2, VTC5, VTI13, WAG2, WAKL6, WAT1, WAVH1, WAVH2, WCRKC1, WES1, WHY1, WIH1, WIH2, WIP2, WIP3, WIT2, WLIM1, WNK1, WNK8, WOX1, WOX12, WOX2,
WOX4, WOX8, WPP2, WPP3, WR3, WRI1, WRKY10, WRKY12, WRKY17, WRKY18, WRKY2, WRKY21, WRKY23, WRKY24, WRKY27, WRKY3, WRKY30, WRKY31, WRKY35, WRKY36, WRKY40, WRKY42, WRKY46, WRKY47, WRKY48,
WRKY49, WRKY53, WRKY55, WRKY57, WRKY58, WRKY6, WRKY60, WRKY61, WRKY69, WRKY72, WRKY74, WRKY8, WSD1, WSIP2, WUS, XBAT35, XBCP3, XCT, XERICO, XERO1, XGD1, XI-I, XIE, XIP1, XLG3,
XPO1A, XPO1B, XRCC4, XRI1, XSP1, XT1, XTH1, XTH11, XTH14, XTH17, XTH18, XTH2, XTH20, XTH24, XTH30, XTH33, XTH7, XTH8, XYL1, XYL4, XYP2, Y14, YAB2, YAB3, YLMG1-1,
YSL1, YSL2, YSL3, YSL7, YUC1, YUC10, YUC4, YUC5, YUC6, YUC8, YUC9, ZAT, ZCF125, ZCF37, ZCF61, ZF14, ZFN2, ZFN3, ZFP1, ZFP6, ZIGA4, ZIP12, ZIP2, ZIP3, ZIP4,
ZIP5, ZIP8, ZPR1, ZPR4, ZW2, ZW9
